Organism: Mus musculus
Source: DIANA-TarBase v9

Targets supported by HITS-CLIP (1):
Trio

microRNA: mmu-miR-5709-3p
